Organism: Homo sapiens
Source: Harmonizome dataset HMDB Metabolites of Enzymes
Set type: metabolite
Association: protein-metabolite associations by manual literature curation
Measurement: association by literature curation

Genes (34):
APOA1, APOA4, APOA5, APOB, APOC3, APOE, CD36, CEL, CES1, CETP, CPT1A, CPT1B, CPT2, DGAT1, DGAT2, LIPA, LIPC, LIPE, LIPF, LIPG, LPL, MGLL, MOGAT1, MOGAT2, MOGAT3,
MTTP, P4HB, PLB1, PNLIP, PNLIPRP1, PNLIPRP2, PNPLA3, PNPLA4, SLC27A1

Set: TG(22:4(7Z,10Z,13Z,16Z)/16:1(9Z)/22:5(7Z,10Z,13Z,16Z,19Z))
Link: http://www.hmdb.ca/metabolites/HMDB54718
